Organism: Homo sapiens
Source: ChEA3 tissue library, liver
Content: genes co-expressed with the factor in samples of this tissue

Co-expressed genes (300):
IFT46, MARVELD1, PTGES, OSR1, ANXA8L1, PLAGL1, MSLNL, CRABP2, GPSM2, SNAI2, NTF4, KRT17P2, XAGE2, ZKSCAN8P1, CCDC80, RP11-339B21.8, ANXA8, RPL29P19, IGFBP3, AHNAK2, GRHL2, TGM1, GALNT6, TMTC2, ZNF501,
CFAP184, SMCO3, TNS4, TNNT1, SLITRK6, ZNF425, TATDN2P3, LYPD3, CERCAM, RP11-686D22.7, WNT5A, SLC27A6, PROM2, PKMP3, CDCA7L, GSK3B, DSC3, GNG13, OXSR1, CTB-60B18.23, GTF3C4, CMKLR2, PMS2, TBX18, PLEKHA2,
EMILIN2, KRT17P1, CACNA2D3, CASQ1, ZBED8, KCNIP3, TRERF1, OR7E91P, JPH2, MN1, RP11-562I5.2, SLC1A6, CORO6, ALOXE3, KRT223P, FBN1, WFDC6, OR2T10, COL5A1, IFT80, S100A5, OVCH2, AC087650.1, MFAP5, NME2P1,
HNRNPA1P33, RBMXP4, CTB-60B18.22, MAP3K12, GALNT7, SLC38A1, NSG1, CCDC6, A2ML1, GOLGA6L2, IQCB1, KCNS1, PORCN, TENT5B, P2RX2, TTF1, ASAP3, AP2B1, OR7E62P, SERTAD4, GJB3, STXBP6, CDON, SET, PLAAT5,
PRDM4, VPS35L, PSG5, L1TD1, MAP7D3, TNNT3, RRAGB, SEMA5A, NEU2, CPXM2, NUP54, ATP2B4, SLC39A2, LPCAT2, PSAP, RECK, VEZF1, LLNLR-271C9.1, HPDL, BEAN1, PTK7, RP11-173M1.5, RARG, IVL, MORN4,
BNIPL, CHIAP2, OBSCN-AS1, PHKA1, TFAP2C, PRR15, FANK1, ANKFN1, KCNIP4, OR7C1, RMI1, MAPKAP1, TRIT1, RP11-438L7.3, ZBED8L, CCDC89, RP11-677M14.5, UBL3, RP11-529A4.4, CDSN, YWHAQ, VLDLR, CDKN2B, SLC1A5, BZW2,
KRT6A, MLF1, GTF2H1, ELF4, OR2T5, CCN1, PLA2G4A, STYK1, C22orf23, PRKCI, R3HCC1L, POU3F1, KRABD1, ZBTB26, GPR78, POLD3, THBS3, RP11-474L23.3, UBE4B, SLC2A1, BCAR3, PKP1, OSCP1, SGCG, TEAD1,
GPR156, GALNT9, GABRP, RNF225, IRX2-DT, SLC71A2, KCTD1, KRT5, SCEL, KCNJ5-AS1, ERCC6, RNF145, KCTD4, KRT14, ZDHHC3, ZNF827, TMEM43, RP4-657E11.10, ATP5PBP5, PYGO1, COL17A1, RAD18, CYB561D1, IRX2, DESI2,
MARCHF10, SAMTOR, PLEKHG4, BMP1, DSG3, KRT17, SEMA3C, PXN, NUP160, RP4-740C4.5, P4HA2, RP11-807H22.6, SRR, ZNF616, CYP26B1, ITGB6, HEG1, RP5-944M2.4, C8orf48, HCG4, VGLL3, KRT71, ZWILCH, HSF2BP, TRAM1L1,
POLR2M, ANKIB1, PIP5K1A, ZBED2, RPL6, CNOT6, RPLP0, ZNF395, SLC35E2B, TH, MAP6D1, CFAP300, ZBTB6, CTD-2124B8.2, KRT34, SPTLC1, CTBP2, RAD54B, PFKM, ANXA1, FBXO45, NIPAL3, LIMA1, UBASH3B, NECTIN4,
IL38, RP5-1155K23.4, XG, RFC5, SSTR4, THAP12, PLCD3, POP1, LAYN, CTF1, EIF4G2, RCC2, SNX12, C8orf88, TPBG, CAPNS2, LRRTM3, MASTL, GPR143, TIGD6, CHD3, SUN1, DEFB103B, GOPC, PDE1A,
LINC02572, KCTD8, SPIN1, GPX8, ZNF45, AP3M1, FAM234B, EED, CGB7, BOLA3P2, DEFB103A, TUFT1, FBLN2, NCAPD2, NCBP1, HTR7, WWC3, BOC, GLI3, CCT2, ZNF436, PIERCE2, CLP1, SH3GL2, EIF2B1

Transcription factor: ZNF311 (zinc finger protein 311)
